Organism: Drosophila melanogaster
Source: Gene Ontology annotations
Aspect: molecular function
Evidence codes: IBA biological aspect of ancestor; IDA direct assay; IEA electronic annotation; IMP mutant phenotype; ISS sequence or structural similarity

Genes annotated directly (13):
- Cht4 (Chitinase 4): enables, IDA PMID:18342251; IEA
- Cht5 (Chitinase 5): enables, IDA PMID:18342251; IEA
- Idgf6 (Imaginal disc growth factor 6): enables, IDA PMID:18342251; IEA
- obst-A (obstructor-A): enables, IDA PMID:22544743; IEA; IBA
- obst-E (obstructor-E): enables, IDA PMID:28076349; IEA; IBA
- Peritrophin-15a (Peritrophin-15a): enables, IEA; ISS PMID:11278497
- Peritrophin-15b (Peritrophin-15b): enables, IEA; ISS PMID:11278497
- resilin (resilin): enables, IDA PMID:19928816
- serp (serpentine): enables, IMP PMID:16431370; IEA; IBA
- Vajk1 (Vajk1): enables, IDA PMID:28633893; IBA
- Vajk2 (Vajk2): enables, ISS PMID:28633893
- Vajk3 (Vajk3): enables, ISS PMID:28633893
- Vajk4 (Vajk4): enables, IDA PMID:28633893; IBA

Genes annotated directly: enables, IEA (65):
- Cda4
- Cda5
- CG11570 (uncharacterized protein)
- CG12009 (uncharacterized protein)
- CG13075 (uncharacterized protein)
- CG13308 (uncharacterized protein)
- CG13309 (uncharacterized protein)
- CG13643 (uncharacterized protein)
- CG13675 (uncharacterized protein)
- CG13676 (uncharacterized protein)
- CG14125 (uncharacterized protein)
- CG14244 (uncharacterized protein)
- CG14245 (uncharacterized protein)
- CG14300 (uncharacterized protein)
- CG14301 (uncharacterized protein)
- CG14304 (uncharacterized protein)
- CG14607 (uncharacterized protein)
- CG14645 (uncharacterized protein)
- CG14957 (uncharacterized protein)
- CG32024 (uncharacterized protein)
- CG32036 (uncharacterized protein)
- CG32284 (uncharacterized protein)
- CG3348 (uncharacterized protein)
- CG34220 (uncharacterized protein)
- CG34282 (uncharacterized protein)
- CG34426 (uncharacterized protein)
- CG34427 (uncharacterized protein)
- CG42397 (uncharacterized protein)
- CG42494 (uncharacterized protein)
- CG42525 (uncharacterized protein)
- CG42728 (uncharacterized protein)
- CG42729 (uncharacterized protein)
- CG43218 (uncharacterized protein)
- CG43294 (uncharacterized protein)
- CG5756 (uncharacterized protein)
- CG6403 (uncharacterized protein)
- CG7714 (uncharacterized protein)
- CG7715 (uncharacterized protein)
- CG8192 (uncharacterized protein)
- CG8460 (uncharacterized protein)
- ChLD3
- Cht10 (Chitinase 10)
- Cht11 (Chitinase 11)
- Cht12 (Chitinase 12)
- Cht2 (Chitinase 2)
- Cht6 (Chitinase 6)
- Cht7 (Chitinase 7)
- Cht8 (Chitinase 8)
- Cht9 (Chitinase 9)
- ckd (cracked)
- Hml (Hemolectin)
- Idgf1 (Imaginal disc growth factor 1)
- Idgf2 (Imaginal disc growth factor 2)
- Idgf3 (Imaginal disc growth factor 3)
- Idgf4 (Imaginal disc growth factor 4)
- Idgf5 (Imaginal disc growth factor 5)
- js (jiangshi)
- mtg (mind the gap)
- Muc11A (Mucin 11A)
- Muc18B (Mucin 18B)
- Muc26B (Mucin 26B)
- Muc96D (Mucin 96D)
- teq (Tequila)
- thw (thawb)
- verm (vermiform)

Genes annotated directly: enables, IEA; ISS; IBA (8):
- Gasp (gasp)
- obst-B (obstructor-B)
- obst-F (obstructor-F)
- obst-G (obstructor-G)
- obst-H (obstructor-H)
- obst-I (obstructor-I)
- obst-J (obstructor-J)
- Peritrophin-A (Peritrophin A)

Genes annotated directly: enables, IEA; IBA (33):
CG10140, CG10154, CG10725, CG13312, CG13806, CG13837, CG17145, CG17147, CG17826, CG31077, CG32302, CG33263, CG33985, CG33986, CG34324, CG42296, CG43673, CG43896, CG4835, CG5883, CG5897, CG6933, CG6996, CG7017, CG7248,
CG7252, CG7290, CG7298, Muc68D, Muc68E, Mur18B, Mur2B, Mur89F

Genes annotated directly: enables, ISS (4):
CG10359, CG1889, CG30281, CG8642

GO term: chitin binding
Binding to chitin, a linear polysaccharide consisting of beta-(1->4)-linked N-acetyl-D-glucosamine residues.
Identifier: GO:0008061
Parent terms: is a carbohydrate derivative binding
